Organism: Homo sapiens
Source: Human Protein Atlas

Genes (6):
INMT, GLYAT, AKR7A3, EPHX1, SLC22A8, EPHX2

Gene class: Detoxification
